Sulfurospirillum multivorans: curated Gene Ontology annotations
Source: UniProt-GOA
Evidence codes: EXP inferred from experiment

cytoplasm (cellular component, GO:0005737)
- pceA (Tetrachloroethene reductive dehalogenase): located in, EXP PMID:8663199; located in, EXP PMID:16802174; located in, EXP PMID:9696761

plasma membrane (cellular component, GO:0005886)
- pceA: located in, EXP PMID:16802174

tetrachloroethene reductive dehalogenase activity (molecular function, GO:0050629)
- pceA: enables, EXP PMID:28671181; enables, EXP PMID:24433392; enables, EXP PMID:12420164

trichloroethene reductive dehalogenase activity (molecular function, GO:0050697)
- pceA: enables, EXP PMID:12420164; enables, EXP PMID:28671181; enables, EXP PMID:11976751
